syntaxin binding
Danio rerio, Gene Ontology annotations

Binding to a syntaxin, a SNAP receptor involved in the docking of vesicles.

Identifier: GO:0019905
Parent terms: is a SNARE binding
Child terms with annotated genes: syntaxin-1 binding (3)
Aspect: molecular function
Evidence codes: IBA biological aspect of ancestor

Genes annotated directly: enables, IBA (10):
si:ch73-234b20.5, snap23.1, snap23.2, snap29, snap47, stxbp4, stxbp5a, stxbp5l, vamp5, vps52

Further genes annotated to more specific terms (3):
snap25a, snap25b, stxbp1a
